Relations of Homo sapiens FAM3C in curated interaction databases, through Pathway Commons

FAM3C interacts with A4GNT (IntAct/BioGRID) [PMID 26186194, 28514442, 33961781]; ADGRG5 (IntAct/BioGRID) [PMID 28514442]; AHNAK2 (IntAct/BioGRID) [PMID 32296183]; AMIGO1 (IntAct) [PMID 32296183]; AQP2 (IntAct) [PMID 32296183]; ATP4A (BioGRID) [PMID 17255364]; B3GALNT1 (IntAct/BioGRID) [PMID 26186194, 28514442]; B3GALT5 (BioGRID) [PMID 33961781]; B3GNT2 (IntAct/BioGRID) [PMID 26186194, 28514442, 33961781]; BIK (IntAct/BioGRID) [PMID 32296183]; BNIP2 (IntAct/BioGRID) [PMID 32296183]; BNIP3 (IntAct) [PMID 32296183]; BRICD5 (BioGRID) [PMID 33961781]; CANX (BioGRID) [PMID 35271311]; CHST6 (IntAct/BioGRID) [PMID 28514442, 33961781]; CHST8 (IntAct/BioGRID) [PMID 26186194, 28514442, 33961781]; CLEC12B (BioGRID) [PMID 33961781]; CLEC17A (IntAct/BioGRID) [PMID 32296183]; CLEC2D (IntAct/BioGRID) [PMID 28514442, 32296183]; CLEC4E (IntAct/BioGRID) [PMID 32296183]; CMTM5 (BioGRID) [PMID 33961781]; CREB3 (IntAct/BioGRID) [PMID 21516116, 31515488]; CREB3L1 (IntAct/BioGRID) [PMID 25416956, 31515488]; CXADR (IntAct/BioGRID) [PMID 32296183]; CYB5R3 (IntAct/BioGRID) [PMID 32296183].
FAM3C interacts with DDX39A (BioGRID) [PMID 32393512]; ELOVL4 (IntAct/BioGRID) [PMID 32296183]; ERGIC3 (IntAct/BioGRID) [PMID 32296183]; ERVFRD-1 (IntAct) [PMID 32296183]; EVI2B (IntAct/BioGRID) [PMID 32296183]; FAM209A (IntAct/BioGRID) [PMID 32296183]; FAM24B (BioGRID) [PMID 33961781]; FCGR1A (IntAct/BioGRID) [PMID 32296183]; FCGRT (IntAct/BioGRID) [PMID 32296183]; FFAR2 (IntAct/BioGRID) [PMID 32296183]; FKBP7 (IntAct/BioGRID) [PMID 32296183]; FLOT1 (BioGRID) [PMID 22939629]; FNDC9 (IntAct) [PMID 32296183]; GALNT2 (BioGRID) [PMID 22939629]; GCNT2 (IntAct/BioGRID) [PMID 26186194, 28514442, 33961781]; GGT6 (IntAct/BioGRID) [PMID 32296183]; GJA8 (BioGRID) [PMID 33961781]; GJB5 (IntAct/BioGRID) [PMID 32296183]; GLRA2 (IntAct/BioGRID) [PMID 26186194, 28514442, 33961781]; GOLPH3 (BioGRID) [PMID 34473204]; GOLPH3L (BioGRID) [PMID 34473204]; GPR42 (IntAct/BioGRID) [PMID 32296183]; GPX8 (IntAct/BioGRID) [PMID 32296183]; HHLA2 (IntAct/BioGRID) [PMID 32296183]; HLA-C (IntAct/BioGRID) [PMID 26186194, 28514442, 33961781].
FAM3C interacts with HTR1B (BioGRID) [PMID 33961781]; IER3IP1 (BioGRID) [PMID 22939629]; IFNLR1 (BioGRID) [PMID 33961781]; IL7R (IntAct) [PMID 32296183]; KCNA2 (IntAct/BioGRID) [PMID 32296183]; KIR2DL3 (IntAct/BioGRID) [PMID 32296183]; KIR2DL4 (BioGRID) [PMID 33961781]; LAMP1 (IntAct/BioGRID) [PMID 28514442, 33961781]; LMNA (BioGRID) [PMID 24623722]; LRRC25 (IntAct/BioGRID) [PMID 32296183]; LRRC52 (BioGRID) [PMID 33961781]; MFF (IntAct/BioGRID) [PMID 32296183]; MGST3 (BioGRID) [PMID 22939629]; MICB (BioGRID) [PMID 33961781]; MPV17 (BioGRID) [PMID 22939629]; MRPL41 (BioGRID) [PMID 22939629]; NCAPD3 (IntAct) [PMID 29028794]; NDST4 (BioGRID) [PMID 33961781]; NDUFS7 (BioGRID) [PMID 22939629]; NECTIN1 (IntAct) [PMID 32296183]; NIPAL1 (BioGRID) [PMID 33961781]; NUP35 (BioGRID) [PMID 32344865]; PDCD1 (IntAct/BioGRID) [PMID 28514442, 33961781]; PDZK1IP1 (IntAct/BioGRID) [PMID 32296183]; PTCD3 (BioGRID) [PMID 22939629].
FAM3C interacts with RAB5A (IntAct/BioGRID) [PMID 31980649]; RALA (BioGRID) [PMID 22939629]; REEP5 (IntAct/BioGRID) [PMID 28514442, 33961781]; RELL2 (IntAct/BioGRID) [PMID 32296183]; RMDN3 (IntAct/BioGRID) [PMID 22939629, 32296183]; RNASEH1 (IntAct/BioGRID) [PMID 32296183]; RNF4 (BioGRID) [PMID 29180619]; RPN2 (BioGRID) [PMID 36168628]; SAR1A (IntAct/BioGRID) [PMID 32296183]; SCN3B (IntAct/BioGRID) [PMID 32296183]; SEC62 (BioGRID) [PMID 33961781]; SFXN3 (BioGRID) [PMID 22939629]; SLC10A6 (IntAct/BioGRID) [PMID 32296183]; SLC16A2 (BioGRID) [PMID 32296183]; SLC18A1 (IntAct/BioGRID) [PMID 32296183]; SLC35C2 (IntAct/BioGRID) [PMID 32296183]; SLC39A2 (IntAct) [PMID 32296183]; SNAP23 (BioGRID) [PMID 22939629]; SORT1 (IntAct) [PMID 32296183]; SPINT1 (IntAct/BioGRID) [PMID 32296183]; SRSF3 (BioGRID) [PMID 22939629]; SSMEM1 (IntAct/BioGRID) [PMID 32296183]; ST14 (BioGRID) [PMID 33961781]; ST3GAL4 (IntAct/BioGRID) [PMID 26186194, 28514442, 33961781]; STX1A (IntAct/BioGRID) [PMID 32296183].
FAM3C interacts with TEX29 (IntAct/BioGRID) [PMID 32296183]; TGOLN2 (BioGRID) [PMID 35696571]; TM4SF18 (IntAct) [PMID 32296183]; TMED10 (BioGRID) [PMID 35271311]; TMEM106A (BioGRID) [PMID 33961781]; TMEM106B (BioGRID) [PMID 33545068]; TMEM248 (IntAct/BioGRID) [PMID 32296183]; TMEM45B (IntAct/BioGRID) [PMID 32296183]; TMEM71 (IntAct/BioGRID) [PMID 32296183]; TMEM80 (IntAct/BioGRID) [PMID 32296183]; TMPRSS2 (IntAct/BioGRID) [PMID 32296183]; TMX2 (IntAct/BioGRID) [PMID 32296183]; TNFSF12 (BioGRID) [PMID 33961781]; TOMM22 (BioGRID) [PMID 22939629]; TOMM7 (BioGRID) [PMID 22939629]; TRIM67 (BioGRID) [PMID 36215168]; UBE3C (BioGRID) [PMID 27862841]; UBE4A (BioGRID) [PMID 27862841]; VIRMA (BioGRID) [PMID 29507755]; ZRANB1 (BioGRID) [PMID 35944360].